Human Inh L5-6 SST ISX
Homo sapiens, Enrichr library Allen Brain Atlas 10x scRNA 2021

Set type: marker genes of a cell type
Resource: https://portal.brain-map.org/

Up-regulated or higher (9):
INSYN2B, NIPAL3, RPL10, SRP14, STAT5B, TMEM47, TSPYL2, USP11, XIST

Down-regulated or lower (18):
- ADCY2 (adenylate cyclase 2)
- BMPER (BMP binding endothelial regulator)
- C1orf21 (chromosome 1 open reading frame 21)
- CLVS1 (clavesin 1)
- DAB1 (DAB adaptor protein 1)
- DSCAM (DS cell adhesion molecule)
- EPHA7 (EPH receptor A7)
- GABRA1 (gamma-aminobutyric acid type A receptor subunit alpha1)
- GRIA4 (glutamate ionotropic receptor AMPA type subunit 4)
- KCNH1 (potassium voltage-gated channel subfamily H member 1)
- LRP1B (LDL receptor related protein 1B)
- MEF2C (myocyte enhancer factor 2C)
- MSRA (methionine sulfoxide reductase A)
- PCDH9 (protocadherin 9)
- PTPRD (protein tyrosine phosphatase receptor type D)
- RNF150 (ring finger protein 150)
- ST8SIA5 (ST8 alpha-N-acetyl-neuraminide alpha-2,8-sialyltransferase 5)
- ZNF385D (zinc finger protein 385D)
